Organism: Homo sapiens
Source: TFLink, small- and large-scale evidence (part 1 of 2)

Targets (5123):
A2ML1, AAAS, AACS, AADAT, AAK1, AAR2, AARS1, AASDHPPT, ABCA1, ABCA4, ABCA6, ABCA7, ABCB1, ABCB10, ABCB6, ABCB9, ABCC12, ABCC3, ABCC4, ABCD4, ABCE1, ABCG1, ABCG4, ABHD12B, ABHD13,
ABHD14A, ABHD14A-ACY1, ABHD14B, ABHD15, ABHD16A, ABHD17A, ABHD17B, ABHD17C, ABHD18, ABHD2, ABHD3, ABHD8, ABL2, ABLIM2, ABLIM3, ABR, ABRACL, ABTB3, ACAA2, ACACA, ACACB, ACAD10, ACAD11, ACAD9, ACADL,
ACADSB, ACADVL, ACAP3, ACAT1, ACBD3, ACBD6, ACE, ACHE, ACIN1, ACLY, ACOT6, ACOT7, ACOT8, ACOX1, ACOX3, ACP3, ACSBG2, ACSF3, ACSL1, ACSL4, ACSL5, ACSL6, ACSM6, ACSS2, ACSS3,
ACTG1, ACTL6A, ACTMAP, ACTN2, ACTN4, ACTR1A, ACTR3B, ACTR3C, ACVR1, ACVR2B, ACYP1, ADAD2, ADAM15, ADAM19, ADAM9, ADAMTS10, ADAMTS17, ADAMTS19, ADAMTS3, ADAMTS5, ADAMTS6, ADAMTSL1, ADAMTSL3, ADAP2, ADARB1,
ADARB2, ADCK1, ADCK5, ADCY5, ADCY6, ADCY7, ADCY9, ADD2, ADD3, ADGRA1, ADGRA3, ADGRB2, ADGRB3, ADGRF1, ADGRG6, ADGRV1, ADH5, ADIPOR1, ADIRF, ADK, ADNP, ADORA2A, ADORA2B, ADPGK, ADRA1A,
ADRB3, ADSL, AEBP1, AFAP1, AFAP1L1, AFDN, AFF1, AFF3, AFG2B, AFTPH, AGAP2, AGAP3, AGFG1, AGGF1, AGK, AGL, AGO3, AGPAT4, AGR2, AGRN, AGTR1, AGTRAP, AGXT, AHCY, AHCYL2,
AHI1, AHNAK, AHNAK2, AHSA1, AIF1L, AIFM1, AIG1, AIMP2, AK4, AK5, AK6, AK7, AK9, AKAP1, AKAP12, AKAP13, AKAP19, AKAP7, AKAP8L, AKIRIN2, AKR1A1, AKR1E2, AKT2, AKT3, AKTIP,
ALAS2, ALCAM, ALDH1A2, ALDH1L1, ALDH8A1, ALDOA, ALDOC, ALG3, ALG9, ALK, ALKBH2, ALOXE3, ALPK1, ALPK2, AMBRA1, AMDHD1, AMDHD2, AMER2, AMH, AMOT, AMPD2, AMPH, AMY2B, ANAPC10, ANAPC11,
ANAPC2, ANAPC4, ANAPC7, ANGEL1, ANGEL2, ANK1, ANK3, ANKDD1B, ANKFN1, ANKFY1, ANKHD1, ANKHD1-EIF4EBP3, ANKLE2, ANKMY1, ANKRA2, ANKRD1, ANKRD11, ANKRD12, ANKRD13B, ANKRD18A, ANKRD20A4P, ANKRD24, ANKRD28, ANKRD31, ANKRD35,
ANKRD36, ANKRD52, ANKRD54, ANKRD6, ANKRD65, ANKS1B, ANKS3, ANKZF1, ANO10, ANO2, ANO5, ANO7, ANO8, ANO9, ANTKMT, ANTXR2, ANXA10, ANXA2, ANXA2R, ANXA4, ANXA9, AOC1, AOC2, AOPEP, AP1M1,
AP1S2, AP3B2, AP3D1, AP3S1, AP3S2, AP4B1, AP4M1, APBB3, APC, APEH, APLF, APLP1, APOBEC3D, APOE, APOH, APOL3, APOL6, APOO, APP, APPL2, AQP3, AQP4, AQP6, AR, ARAF,
ARAP1, ARB2A, AREL1, ARF1, ARF3, ARFRP1, ARG2, ARGLU1, ARHGAP24, ARHGAP26, ARHGAP28, ARHGAP29, ARHGAP35, ARHGAP4, ARHGAP44, ARHGAP45, ARHGAP8, ARHGAP9, ARHGDIA, ARHGEF10, ARHGEF10L, ARHGEF12, ARHGEF2, ARHGEF25, ARHGEF28,
ARHGEF3, ARHGEF37, ARHGEF38, ARHGEF40, ARHGEF6, ARHGEF7, ARHGEF9, ARID1A, ARID1B, ARID2, ARID3A, ARID4A, ARID4B, ARIH1, ARIH2, ARK2N, ARL14EPL, ARL3, ARL4A, ARL6IP6, ARL8A, ARMC5, ARMC6, ARMC8, ARMH1,
ARMH3, ARMH4, ARNT, ARPC1A, ARPC1B, ARRDC1, ARRDC3, ARSG, ARTN, ARV1, ARVCF, ARX, ASAH2B, ASAP2, ASAP3, ASB13, ASF1B, ASIC1, ASIC2, ASIC4, ASNS, ASPG, ASPH, ASPRV1, ASS1,
ASXL1, ATAD2, ATAD5, ATF1, ATF2, ATF3, ATF5, ATF6B, ATF7IP2, ATG12, ATG13, ATG14, ATG16L2, ATG2A, ATG4A, ATG4C, ATG4D, ATG5, ATN1, ATOSA, ATOSB, ATP10B, ATP11A, ATP11B, ATP13A1,
ATP13A2, ATP1A1, ATP1B2, ATP23, ATP2A2, ATP2A3, ATP2B3, ATP2B4, ATP2C1, ATP2C2, ATP4A, ATP4B, ATP5F1A, ATP5F1B, ATP5F1E, ATP5MC2, ATP5MC3, ATP5MF, ATP5PO, ATP6AP1L, ATP6V0A1, ATP6V0A4, ATP6V0B, ATP6V0E2, ATP6V1C2,
ATP6V1D, ATP6V1G2, ATP6V1G2-DDX39B, ATP8A1, ATP8B3, ATP8B4, ATP9B, ATPAF1, ATPSCKMT, ATRIP, ATRX, ATXN2, ATXN2L, ATXN3, ATXN7L1, AUP1, AURKA, AURKAIP1, AUTS2, AVPR1A, AVPR1B, AXDND1, AXIN2, B2M, B3GALNT2,
B3GALT5, B3GNT2, B4GALT6, B9D1, BAALC, BACE1, BACH1, BAG1, BAIAP2L1, BAIAP3, BANF1, BANP, BAP1, BASP1, BAZ2A, BAZ2B, BBC3, BBLN, BBOX1, BBS4, BBS9, BBX, BCAM, BCAP29, BCAR1,
BCAR3, BCAT2, BCKDHB, BCL10, BCL2L11, BCL2L14, BCL2L2, BCL3, BCL6, BCL7B, BCS1L, BDNF, BEAN1, BECN1, BEGAIN, BEST1, BEST2, BET1, BEX3, BGLAP, BHLHA15, BICDL1, BICDL2, BIK, BIRC2,
BIRC3, BIRC6, BLCAP, BLM, BLMH, BLTP1, BLTP2, BLVRA, BLVRB, BLZF1, BMP3, BMP8B, BMS1, BMX, BNC2, BNIP3L, BNIP5, BNIPL, BOC, BOD1, BOLA1, BORCS7, BORCS7-ASMT, BPHL, BPIFA3,
BPNT1, BPTF, BRAT1, BRD1, BRD10, BRD2, BRF1, BRF2, BRI3, BRI3BP, BRINP2, BRINP3, BRME1, BROX, BRPF1, BRWD1, BSCL2, BSN, BST2, BTBD19, BTBD2, BTBD3, BTBD9, BTK, BTNL8,
BUD23, C11orf52, C11orf68, C11orf91, C12orf42, C13orf46, C14orf132, C15orf62, C16orf46, C17orf75, C18orf21, C18orf32, C19orf25, C19orf38, C19orf48P, C19orf85, C1GALT1, C1orf105, C1orf167, C1orf174, C1orf54, C1orf56, C1QBP, C1QL2, C1QL3,
C1QTNF1, C1QTNF6, C1R, C1RL, C21orf58, C2CD2L, C2CD3, C2CD5, C2orf15, C2orf42, C2orf76, C3, C3orf38, C4orf36, C4orf50, C5, C5orf15, C5orf34, C6, C6orf132, C6orf136, C6orf15, C8B, C8orf44, C8orf58,
C9orf85, CA10, CA12, CA3, CA5B, CAAP1, CAB39, CABIN1, CABYR, CACNA1A, CACNA1E, CACNA1G, CACNA2D2, CACNA2D4, CACNB2, CACNB3, CACNB4, CACNG6, CACTIN, CACUL1, CADM1, CADM4, CADPS, CADPS2, CALB1,
CALCA, CALCOCO1, CALCOCO2, CALM1, CALM2, CALM3, CALML4, CALU, CALY, CAMK1G, CAMK2B, CAMK2G, CAMKMT, CAMTA1, CAP1, CAPN1, CAPN2, CAPRIN2, CAPS2, CAPSL, CAPZB, CARD10, CARD8, CARHSP1, CARMIL2,
CARNMT1, CARTPT, CASC3, CASP3, CASP4, CASP6, CASP8, CASP9, CAST, CASTOR3P, CAT, CATIP, CATSPERD, CATSPERG, CATSPERQ, CAVIN2, CBARP, CBFA2T3, CBFB, CBLB, CBR4, CBX8, CC2D1A, CC2D1B, CCAR1,
CCAR2, CCBE1, CCDC102B, CCDC107, CCDC112, CCDC12, CCDC121, CCDC134, CCDC138, CCDC140, CCDC141, CCDC150, CCDC157, CCDC159, CCDC163, CCDC170, CCDC18, CCDC190, CCDC191, CCDC192, CCDC196, CCDC197, CCDC3, CCDC30, CCDC33,
CCDC38, CCDC39, CCDC40, CCDC42, CCDC47, CCDC54, CCDC57, CCDC59, CCDC6, CCDC77, CCDC80, CCDC86, CCDC88A, CCDC88B, CCDC88C, CCDC9, CCDC90B, CCDC91, CCDC97, CCL18, CCL20, CCL25, CCM2, CCNC, CCNJL,
CCNL1, CCNL2, CCNQ, CCNT2, CCNYL1, CCR5, CCS, CCSAP, CCT2, CCT3, CCT5, CCT6B, CD22, CD276, CD5, CD53, CD5L, CD63, CD68, CD80, CD81, CD9, CD96, CD99, CDC14A,
CDC14B, CDC16, CDC20, CDC37, CDC37L1, CDC42BPA, CDC42EP1, CDC42EP3, CDC42EP4, CDC42SE2, CDC45, CDCA7L, CDH15, CDH23, CDH24, CDH4, CDH9, CDHR3, CDIPT, CDK13, CDK18, CDK20, CDK4, CDK5RAP1, CDKAL1,
CDKL1, CDKL5, CDKN1A, CDKN2C, CDKN2D, CDS1, CEACAM1, CEACAM16, CEACAM21, CEACAM7, CEBPE, CEBPZOS, CECR2, CELA3A, CELA3B, CELF1, CELF6, CELSR3, CENPC, CENPH, CENPL, CENPN, CENPQ, CENPT, CENPVL3,
CEP104, CEP112, CEP126, CEP131, CEP162, CEP170, CEP170B, CEP350, CEP41, CEP44, CEP68, CEP95, CERKL, CERS3, CERS4, CERS5, CES3, CES4A, CFAP119, CFAP157, CFAP20, CFAP221, CFAP251, CFAP298, CFAP298-TCP10L,
CFAP43, CFAP45, CFAP57, CFAP58, CFAP70, CFAP73, CFAP74, CFAP97D2, CFAP99, CFLAR, CGGBP1, CGN, CHAC1, CHAF1A, CHAT, CHCHD3, CHCT1, CHD1, CHD1L, CHD2, CHD5, CHD6, CHD8, CHD9, CHERP,
CHGA, CHIA, CHIC2, CHID1, CHML, CHMP1B, CHMP2A, CHMP3, CHMP4C, CHMP5, CHMP6, CHMP7, CHODL, CHRAC1, CHRDL1, CHRM3, CHRNA1, CHRNA5, CHRNB1, CHRNE, CHST11, CHST8, CHSY1, CHSY3, CHUK,
CIB1, CIB4, CIC, CIDEB, CIMAP2, CIMIP6, CINP, CIRBP, CIRSR, CISD1, CIT, CITED2, CITED4, CIZ1, CLCF1, CLCN2, CLCN6, CLCNKA, CLDN3, CLDN4, CLDN8, CLIC1, CLIC3, CLIC4, CLIC5,
CLINT1, CLIP1, CLK2, CLK3, CLN8, CLP1, CLPTM1L, CLSTN3, CLTB, CLU, CLUL1, CLVS1, CLYBL, CMC1, CMC2, CMKLR1, CMTM8, CMTR1, CNDP1, CNDP2, CNGB1, CNIH3, CNN1, CNN3, CNNM3,
CNOT1, CNOT10, CNP, CNPY1, CNR2, CNTN2, CNTN5, CNTNAP2, COA1, COA4, COBL, COBLL1, COG4, COG7, COIL, COL17A1, COL18A1, COL1A2, COL20A1, COL25A1, COL28A1, COL3A1, COL4A2, COL4A4, COL6A2,
COL9A1, COL9A3, COLEC11, COLGALT2, COMMD1, COMMD10, COMMD9, COMT, COPA, COPB1, COPB2, COPS2, COPS3, COPS7B, COPS9, COPZ1, COQ10A, COQ3, COQ5, COQ7, COQ8A, COQ8B, COQ9, CORO1A, CORO1C,
CORO6, COX10, COX11, COX15, COX16, COX17, COX20, COX6A1, COX6A2, COX6B1, COX7A2L, COXFA4L2, CPD, CPEB1, CPEB3, CPED1, CPLANE2, CPLX2, CPM, CPNE1, CPNE4, CPNE9, CPSF2, CPSF3, CPSF4,
CPSF4L, CPSF6, CPT1C, CPVL, CPZ, CR1L, CRACD, CRACDL, CRADD, CRAMP1, CRAT, CRBN, CREB3L1, CREB3L4, CREB5, CREBBP, CREBZF, CRELD1, CREM, CRIP2, CRIPTO, CRISPLD2, CRLS1, CRMP1, CROCC,
CROCC2, CROT, CRTAP, CRTC2, CRTC3, CRYAB, CRYBB3, CRYBG2, CRYBG3, CRYGS, CRYL1, CRYM, CRYZL1, CS, CSAD, CSDE1, CSE1L, CSF3R, CSGALNACT1, CSK, CSNK1A1, CSNK1D, CSNK1E, CSNK1G2, CSNK2A2,
CSNK2B, CSPP1, CSRNP3, CSRP1, CST6, CST9L, CSTF1, CSTF2, CSTF2T, CT62, CTBP1, CTBS, CTDSP1, CTDSPL2, CTNNA1, CTNNA2, CTNNB1, CTPS1, CTPS2, CTRB1, CTRL, CTSB, CTSH, CTTN, CTXN1,
CTXN3, CTXND2, CUEDC1, CUEDC2, CUL4A, CUL4B, CUL9, CWF19L2, CYB5B, CYBC1, CYFIP1, CYFIP2, CYGB, CYP19A1, CYP2C19, CYP2C9, CYP2F1, CYP2S1, CYP4B1, CYP4F22, CYP4F8, CYP4V2, CYP4X1, CYP51A1, CYRIA,
CYRIB, CYSLTR1, CYSTM1, CYTH1, CYTH2, DAB1, DAB2, DAB2IP, DAPK1, DAPK2, DAPK3, DARS1, DARS2, DAZAP1, DAZAP2, DBI, DBNDD2, DCAF4, DCAF6, DCBLD1, DCDC2, DCDC2B, DCLK3, DCN, DCP2,
DCTN4, DCTN6, DCTPP1, DDAH2, DDB1, DDB2, DDIAS, DDIT4L, DDR1, DDX18, DDX23, DDX39A, DDX39B, DDX3X, DDX42, DDX46, DDX5, DDX54, DDX55, DDX56, DEAF1, DEDD, DEDD2, DEFB123, DEFB124,
DEGS1, DENND1A, DENND2A, DENND2B, DENND2D, DENND3, DENND5A, DENND6A, DENND6B, DEPDC1, DERL1, DEUP1, DFFB, DGAT1, DGCR8, DGKA, DGKD, DGKE, DGKG, DGLUCY, DHCR7, DHDDS, DHFR2, DHRS11, DHRS7B,
DHRS9, DHTKD1, DHX16, DHX30, DHX32, DHX37, DHX38, DHX58, DIAPH1, DIAPH3, DIP2A, DIP2B, DIPK2A, DIS3L, DIS3L2, DIXDC1, DKC1, DKK1, DKK2, DKK3, DLAT, DLEC1, DLG1, DLG2, DLG5,
DLGAP2, DLL3, DLL4, DLX6, DMAC2, DMAP1, DMC1, DMGDH, DMKN, DMPK, DMRTC2, DMTN, DNA2, DNAAF3, DNAAF9, DNAH14, DNAH2, DNAH9, DNAI3, DNAI4, DNAI7, DNAJA1, DNAJA2, DNAJA4, DNAJB11,
DNAJB12, DNAJB2, DNAJB4, DNAJB6, DNAJB7, DNAJB9, DNAJC10, DNAJC11, DNAJC14, DNAJC16, DNAJC18, DNAJC19, DNAJC21, DNAJC24, DNAJC25, DNAJC25-GNG10, DNAJC4, DNAJC5, DNAJC6, DNAJC7, DNAJC8, DNASE1, DNM2, DNMT1, DNMT3B,
DNPH1, DNTTIP2, DOC2A, DOCK11, DOCK6, DOCK8, DOK4, DOLPP1, DONSON, DOP1A, DPAGT1, DPF1, DPH7, DPP3, DPP9, DPY19L2, DPY19L4, DPYSL3, DR1, DRAP1, DRC12, DRC2, DRC3, DRC8, DRD2,
DRG2, DSE, DSG2, DST, DSTYK, DTD1, DTNA, DTWD1, DTX2, DTX4, DUS1L, DUS2, DUSP12, DUSP16, DUSP18, DUSP22, DUSP26, DUSP5, DUSP6, DYNC1H1, DYNC1I1, DYNC1LI2, DYNC2I1, DYNC2I2, DYNLL1,
DYRK1B, DYRK2, DYRK4, DYSF, DZIP1L, E2F1, E2F5, E2F7, EAF2, EARS2, EBNA1BP2, ECE1, ECE2, ECEL1, ECHDC2, ECI1, ECI2, ECSIT, ECT2, EDA, EDARADD, EDEM2, EDF1, EDN2, EED,
EEF1A1, EEF1AKMT3, EEF1AKMT4, EEF1AKMT4-ECE2, EEF2, EEF2K, EEF2KMT, EFCAB10, EFCAB12, EFCAB14, EFCAB5, EFCAB7, EFHC1, EFL1, EFNA4, EFNA5, EFR3B, EFTUD2, EGLN2, EGR3, EHD1, EHF, EHMT1, EHMT2, EID2B,
EIF1, EIF1AD, EIF2AK2, EIF2AK3, EIF2AK4, EIF2B1, EIF2B3, EIF2B4, EIF2B5, EIF2D, EIF2S1, EIF2S2, EIF2S3, EIF3D, EIF3F, EIF3I, EIF3L, EIF3M, EIF4A2, EIF4E3, EIF4EBP2, EIF4ENIF1, EIF4G1, EIF4G2, EIF5,
ELAPOR2, ELAVL1, ELF1, ELK3, ELL, ELL2, ELL3, ELMO1, ELMO2, ELMOD2, ELMOD3, ELN, ELOVL1, ELOVL7, ELP2, ELP3, ELP4, ELP5, ELSPBP1, EMB, EMC1, EMC10, EMC4, EME2, EML1,
EML2, EML3, EML6, EMP3, EMX1, EMX2, ENDOD1, ENDOV, ENKUR, ENO1, ENO2, ENO3, ENOSF1, ENPP3, ENPP7, ENTPD1, ENTPD2, ENTPD7, ENTREP2, EP300, EP400P1, EPB41L1, EPC1, EPC2, EPCAM,
EPDR1, EPG5, EPHA1, EPHX3, EPM2AIP1, EPOR, EPRS1, EPS15L1, EPS8, EPS8L2, ERBB2, ERBB3, ERBB4, ERC2, ERCC1, ERCC2, ERCC4, ERCC5, ERCC8, ERF, ERFE, ERGIC1, ERICH1, ERICH5, ERLIN1,
ERMAP, ERN2, ERP29, ERVFRD-1, ERVK3-1, ESAM, ESD, ESM1, ESPL1, ESPN, ESR1, ESRP1, ESRP2, ESYT1, ETF1, ETFA, ETFDH, ETFRF1, ETHE1, ETNK2, ETV4, ETV5, ETV7, EVA1C, EVC2,
EVI5, EVL, EXD2, EXOC3L4, EXOC4, EXOC5, EXOSC1, EXOSC10, EXOSC3, EXOSC6, EXOSC7, EXT2, EXTL1, EXTL2, EXTL3, EYA2, EYA3, F11R, F2RL1, F7, FAAH, FAAH2, FAAP100, FAAP24, FABP6,
FADD, FADS1, FADS2, FADS3, FAF1, FAF2, FAH, FAM107A, FAM107B, FAM110C, FAM111A, FAM120A, FAM131C, FAM133A, FAM133B, FAM135A, FAM149A, FAM162A, FAM162B, FAM169A, FAM174B, FAM177B, FAM180A, FAM193B, FAM199X,
FAM204A, FAM20A, FAM222B, FAM227B, FAM50A, FANCA, FANCD2OS, FANCG, FANCL, FANK1, FAR2, FARP1, FARS2, FAS, FASLG, FASTK, FASTKD4, FAT3, FAXC, FBH1, FBL, FBLIM1, FBN2, FBXL12, FBXL13,
FBXL14, FBXL18, FBXL20, FBXL22, FBXL7, FBXL8, FBXO15, FBXO16, FBXO21, FBXO24, FBXO25, FBXO28, FBXO31, FBXO38, FBXO42, FBXO46, FBXO5, FBXW10B, FBXW11, FBXW2, FBXW8, FCGR2A, FCGRT, FCHO1, FCHO2,
FCHSD2, FCN2, FCRL5, FCSK, FDFT1, FDPS, FEM1B, FERMT2, FERMT3, FERRY3, FEZF1, FGD4, FGD5, FGD6, FGF1, FGF13, FGF17, FGF20, FGF7, FGF9, FGFR1, FGFR3, FGFR4, FGL1, FHAD1,
FHIP2B, FHL1, FIBCD1, FIG4, FIRRM, FKBP1A, FKRP, FKTN, FLAD1, FLII, FLNA, FLNC, FLT3, FLYWCH2, FMN1, FMNL1, FMO1, FMO5, FMOD, FN3KRP, FNBP4, FNDC1, FNDC3B, FNTB, FOXA1,
FOXD1, FOXJ1, FOXJ2, FOXJ3, FOXO1, FOXO3, FOXO4, FOXO6, FOXP1, FOXP2, FOXP4, FPGS, FPR2, FRA10AC1, FRAS1, FREM2, FRMD3, FRMD4B, FRMD6, FRMPD3, FRYL, FSAF1, FSCN1, FSD2, FSTL1,
FSTL4, FTCD, FTO, FUBP1, FUCA1, FUNDC2, FUS, FUT3, FUT6, FUT8, FUZ, FXR1, FXYD3, FXYD4, FXYD6, FYCO1, FYN, FZD3, FZD6, G2E3, G3BP1, GAB3, GABRB3, GABRE, GABRP,
GAD1, GAD2, GAL3ST3, GALC, GALE, GALK2, GALNT14, GALNT15, GALNT2, GALNT8, GALP, GALR1, GALR3, GAPDH, GAPVD1, GARIN2, GARIN4, GARIN5A, GARNL3, GARRE1, GAS7, GATAD2A, GATM, GBA1, GBP3,
GCA, GCC2, GCDH, GCG, GCH1, GCK, GCN1, GCNT1, GCNT4, GCNT7, GDI1, GDPD3, GDPD4, GDPD5, GEM, GEMIN7, GET1, GET4, GFI1B, GFM2, GFOD1, GFOD2, GFY, GGA1, GGA2,
GGA3, GGCT, GGN, GGT1, GGT6, GGT7, GGTLC3, GIMAP5, GIN1, GINS3, GIPC2, GIT1, GJA5, GJB4, GJB5, GJB6, GJC1, GJD4, GLB1L3, GLG1, GLI3, GLIPR1L1, GLIPR1L2, GLOD5, GLRX,
GLRX2, GLRX5, GLS2, GLTP, GLUL, GLYATL3, GLYR1, GMCL1, GMDS, GMEB2, GMFB, GMNC, GMPR2, GNA11, GNA13, GNAI2, GNAL, GNAS, GNAT1, GNAT2, GNB2, GNB4, GNG10, GNG3, GNG4,
GNG8, GNL1, GNPNAT1, GNPTG, GNS, GOLGA1, GOLGA2, GOLGA3, GOLGA5, GOLGA6L9, GOLGA7B, GOLM2, GOLPH3L, GON4L, GON7, GORAB, GORASP1, GPANK1, GPAT4, GPATCH4, GPATCH8, GPBP1L1, GPC1, GPC2, GPC6,
GPD1, GPD1L, GPD2, GPER1, GPHN, GPI, GPLD1, GPM6B, GPN1, GPNMB, GPR107, GPR156, GPR161, GPR17, GPR176, GPR180, GPR183, GPR21, GPR27, GPR33, GPR45, GPR6, GPRC5A, GPRC5C, GPRIN2,
GPS1, GPS2, GPT2, GPX4, GPX7, GPX8, GRAMD1A, GRAMD1C, GRAMD2B, GRAMD4, GRB10, GRB2, GRB7, GREB1, GREB1L, GRHL3, GRIA2, GRIN3B, GRM4, GRM7, GRM8, GSDMB, GSE1, GSK3A, GSPT1,
GSTCD, GSTM2, GSTM4, GSTM5, GSTO1, GSTP1, GSX1, GTF2H3, GTF3A, GTF3C1, GTF3C3, GTPBP1, GTPBP10, GTPBP2, GTPBP3, GUCD1, GUCY1A1, GUF1, GUK1, GULP1, GXYLT1, GYG1, GYS1, GZMM, H1-10,
H1-4, H2AZ2, H2BC12, H2BC21, H2BC26, H2BC5, HACD1, HACD2, HACE1, HACL2, HADH, HAMP, HAP1, HAPLN1, HAUS4, HAUS5, HAUS6, HAUS7, HAUS8, HAVCR2, HAX1, HBS1L, HCN3, HDAC2, HDAC6,
HDAC9, HDGF, HDIP1, HDLBP, HEATR1, HEATR5A, HEBP2, HECTD2, HECTD4, HECW2, HELB, HELLS, HEMK1, HEPACAM2, HERC3, HERC4, HERC5, HERPUD2, HES5, HES6, HEXB, HEXD, HEXIM1, HFE, HFM1,
HGD, HGH1, HGS, HHEX, HIBCH, HID1, HIF1AN, HIGD1A, HIGD1C, HIKESHI, HILPDA, HINT2, HIRA, HIVEP3, HK1, HLA-DMA, HLA-DMB, HLCS, HLF, HLX, HM13, HMBOX1, HMBS, HMG20B, HMGA2,
HMGB1, HMGCLL1, HMGCS1, HMGN2, HMGXB3, HNF1B, HNRNPA3, HNRNPH3, HNRNPL, HNRNPM, HNRNPR, HNRNPUL1, HOMER1, HOMER2, HOOK1, HOXA11, HOXA5, HOXA6, HOXA9, HOXB3, HOXB6, HOXC10, HOXC4, HOXC6, HOXD11,
HOXD13, HP1BP3, HPCAL1, HPN, HPRT1, HRCT1, HRK, HS3ST3A1, HS3ST5, HS6ST3, HSD11B1L, HSD11B2, HSD17B14, HSD17B4, HSDL1, HSDL2, HSF2BP, HSP90B1, HSPA12A, HSPA4L, HSPA9, HSPB2, HSPB7, HSPBP1, HSPG2,
HTR3A, HTR3B, HTRA2, HYCC2, HYI, IARS2, ICA1, ICA1L, ICE2, IDNK, IER5, IER5L, IFI27, IFI27L1, IFI6, IFITM1, IFNAR1, IFNB1, IFNL1, IFNW1, IFT140, IFT25, IFT38, IFT70A, IFT80,
IFTAP, IGDCC4, IGF2BP3, IGF2R, IGFBP2, IGFBP5, IGFLR1, IGHD, IGHV1-46, IGHV2-5, IGHV7-4-1, IGHV7-81, IGLV1-44, IGLV3-1, IGLV3-21, IGLV5-45, IGLV6-57, IGSF11, IGSF21, IHO1, IKZF1, IL10RA, IL10RB, IL12RB2, IL15RA,
IL17RD, IL17REL, IL18, IL1R2, IL23A, IL2RB, IL33, IL36R, IL38, IL4, IL4I1, IL5, ILDR1, ILF3, ILK, ILKAP, IMMP1L, IMMT, IMPACT, INAVA, ING5, INHBE, INKA2, INO80, INO80B,
INO80D, INO80E, INPP4B, INPP5B, INPP5J, INPP5K, INPPL1, INSIG1, INSL6, INSYN1, INSYN2A, INSYN2B, INTS1, INTS11, INTS12, INTS13, INTS14, INTS15, INTS2, INTS4, INTS5, INTS6, INTS6L, INTS9, INTU,
INVS, IPMK, IPO4, IPO5, IPO8, IQANK1, IQCE, IQCH, IQCN, IQGAP1, IQGAP2, IQSEC1, IQSEC2, IQUB, IRAG2, IRAK1, IREB2, IRF1, IRF2BPL, IRF7, IRF9, IRGQ, IRX5, ISG20, ISL1,
ISL2, ISLR2, ISOC1, ISOC2, IST1, ITCH, ITFG1, ITGA11, ITGA3, ITGA8, ITGAL, ITGB2, ITGB3, ITGB3BP, ITGB8, ITIH5, ITK, ITLN1, ITPR2, ITPRID1, ITSN1, ITSN2, IWS1, IYD, IZUMO1,
JADE2, JAG1, JAK1, JARID2, JAZF1, JCHAIN, JMJD1C, JMJD4, JMJD6, JMJD8, JMY, JOSD1, JOSD2, JPH3, JPH4, JPT1, JSRP1, JTB, JUP, KALRN, KANSL1, KANSL2, KANSL3, KANTR, KAT2A,
KAT8, KATNBL1, KATNIP, KBTBD11, KBTBD3, KBTBD4, KCNA2, KCNA4, KCNA6, KCNAB1, KCNAB2, KCNB1, KCNC3, KCNC4, KCND2, KCNF1, KCNH3, KCNJ15, KCNJ2, KCNJ4, KCNJ5-AS1, KCNK1, KCNK13, KCNMA1, KCNN2,
KCNN3, KCNQ2, KCNQ4, KCNQ5, KCNRG, KCNS3, KCNV1, KCP, KCTD1, KCTD13, KCTD15, KCTD16, KCTD5, KDF1, KDM1A, KDM2A, KDM2B, KDM3A, KDM3B, KDM4A, KDM4B, KDM4C, KDM5A, KDM5C, KDM6B,
KDSR, KHDRBS1, KIAA0319L, KIAA0513, KIAA0586, KIAA0753, KIAA0930, KIAA1217, KIAA1549, KIAA1958, KIDINS220, KIF13A, KIF13B, KIF17, KIF18B, KIF1A, KIF21B, KIF26A, KIF3B, KIF5C, KIF6, KIFC2, KITLG, KLC1, KLHDC2,
KLHDC4, KLHDC9, KLHL11, KLHL12, KLHL17, KLHL21, KLHL22, KLHL25, KLHL27, KLHL28, KLHL3, KLHL32, KLHL33, KLHL7, KLK1, KLK12, KLK2, KLK5, KLK8, KLLN, KLRC1, KLRK1, KMT2A, KMT2D, KMT2E,
KMT5A, KMT5C, KNTC1, KPNA3, KPNB1, KREMEN1, KREMEN2, KRI1, KRR1, KRT10, KRT13, KRT18, KRT20, KRT31, KRT40, KRT5, KRT8, KRT80, KRT81, KRT85, KRTAP1-4, KRTAP12-1, KRTAP13-3, KRTAP20-2, KRTAP4-3,
KRTAP4-7, KRTAP4-8, KRTAP6-1, KRTAP9-1, KRTAP9-4, KRTDAP, KSR1, KSR2, KTN1, L1CAM, L3MBTL1, LACTB2, LAMA3, LAMA5, LAMB2, LAMB3, LAMTOR3, LANCL2, LARGE2, LARP4, LARP4B, LARP7, LARS1, LAT2, LBH,
LBHD1, LCE1F, LCK, LCN10, LCN12, LCN15, LCN2, LCOR, LDAH, LDHB, LDLRAD3, LDLRAP1, LEF1, LEFTY2, LEMD2, LEMD3, LENEP, LETM2, LGALS13, LGALS3, LGALS3BP, LGALS8, LGI1, LGI4, LHX4,
LHX9, LIG1, LIG4, LIMA1, LIMCH1, LIME1, LIN37, LIN7B, LINGO1, LIPE, LIPG, LITAF, LLGL2, LMBR1L, LMF1, LMF2, LMNA, LMNTD1, LMO3, LMO7, LMOD1, LMX1A, LMX1B, LNP1, LNPEP,
LNX1, LNX2, LOC400499, LONRF1, LONRF2, LONRF3, LOX, LOXL1, LPAR3, LPIN3, LRBA, LRCH4, LRIG1, LRMDA, LRP2, LRP3, LRP5, LRP5L, LRRC1, LRRC14, LRRC17, LRRC18, LRRC23, LRRC26, LRRC27,
LRRC40, LRRC41, LRRC45, LRRC47, LRRC49, LRRC61, LRRC74B, LRRC75A, LRRC8C, LRRCC1, LRRD1, LRRN3, LRRTM2, LRRTM3, LRSAM1, LRWD1, LSG1, LSM14A, LSR, LTB4R, LTBP3, LTBP4, LTC4S, LTO1, LURAP1L,
LUZP1, LUZP6, LXN, LY86, LYL1, LYPD5, LYSET, LYSMD2, LYSMD4, LYST, LYZL4, LZIC, LZTS2, M6PR, MAB21L3, MACF1, MACROH2A1, MAD1L1, MADCAM1, MAG, MAGEA11, MAGED2, MAGI1, MAGI2, MAGI3,
MAGIX, MAIP1, MAL2, MAML1, MAML3, MAMSTR, MAN1A1, MAN1C1, MAN2A1, MAN2B1, MAN2C1, MANEA, MANF, MAP1LC3B, MAP1LC3B2, MAP1S, MAP2K1, MAP2K2, MAP2K3, MAP2K5, MAP2K6, MAP3K12, MAP3K21, MAP3K4, MAP3K6,
MAP3K7, MAP3K7CL, MAP4, MAP4K1, MAP4K2, MAP4K4, MAP7D1, MAP7D3, MAPK4, MAPK6, MAPKAP1, MAPRE2, MAPRE3, MARCHF10, MARCHF3, MARCHF5, MARCHF6, MARCHF9, MARF1, MARK4, MARS1, MARVELD2, MARVELD3, MASP1, MAST1,
MAST2, MAST4, MASTL, MAT2A, MATCAP2, MATN1, MAU2, MAX, MB, MB21D2, MBD1, MBD2, MBD3L1, MBD5, MBD6, MBNL1, MBOAT2, MBOAT7, MBTPS1, MBTPS2, MC5R, MCAM, MCAT, MCC, MCCC1,
MCF2L, MCF2L2, MCM3AP, MCM4, MCM6, MCM7, MCM8, MCM9, MCMBP, MCOLN3, MCTP1, MCUB, MCUR1, MDC1, MDFIC, MDGA1, MDH1, MDH2, MDM2, MECR, MED10, MED12L, MED14, MED15, MED16,
MED18, MED20, MED21, MED23, MED25, MED26, MED29, MED4, MED6, MED7, MEF2C, MEF2D, MEGF11, MEGF6, MEIKIN, MEIOB, MEIS1, MEIS2, MEIS3, MEP1B, MEPCE, MESP1, METAP1, METRNL, METTL1,
METTL14, METTL15, METTL16, METTL18, METTL22, METTL23, METTL25, METTL27, METTL2A, METTL3, METTL5, METTL9, MFAP3, MFN2, MFSD1, MFSD11, MFSD12, MGAM, MGAT1, MGAT4B, MGAT5, MGRN1, MGST1, MIA2, MIA3

Transcription factor: SCRT1 (scratch family transcriptional repressor 1)
